Organism: Mus musculus
Source: Alliance of Genome Resources disease annotations
Evidence codes: IEA electronic annotation

Associated genes (6):
- Clu (clusterin): marker via orthology, IEA based on CLU (Hsa)
- H2-Ab1 (histocompatibility 2, class II antigen A, beta 1): implicated via orthology, IEA based on HLA-DQB1 (Hsa)
- H2-Eb1 (histocompatibility 2, class II antigen E beta): implicated via orthology, IEA based on HLA-DRB1 (Hsa)
- H2-Eb2 (histocompatibility 2, class II antigen E beta2): implicated via orthology, IEA based on HLA-DRB1 (Hsa)
- Il1rn (interleukin 1 receptor antagonist): marker via orthology, IEA based on IL1RN (Hsa)
- Tnf (tumor necrosis factor): marker via orthology, IEA based on TNF (Hsa)

Disease: cicatricial pemphigoid
A pemphigoid that is characterized by skin lesions and scaring and located in mucous membranes and located in skin.
Identifier: DOID:11656
Synonyms: benign mucosal pemphigoid; benign mucosal pemphigoids; benign mucous membrane pemphigoid; benign mucous membrane pemphigoid with ocular involvement; cicatricial pemphigoid with ocular involvement; mucous membrane pemphigoid
Parent terms: is a pemphigoid; is a conjunctival disease
